positive regulation of feeding behavior
Bos taurus, Gene Ontology annotations

Any process that activates or increases the frequency, rate or extent of feeding behavior.

Identifier: GO:2000253
Synonyms: positive regulation of behavioral response to food; positive regulation of behavioural response to food; positive regulation of feeding behaviour
Parent terms: is a positive regulation of behavior; is a regulation of feeding behavior
Regulates: positively regulates feeding behavior
Aspect: biological process
Evidence codes: IBA biological aspect of ancestor; IDA direct assay; IEA electronic annotation; ISS sequence or structural similarity

Genes annotated directly (5):
- AGRP (agouti related neuropeptide): involved in, IBA
- CFAP20 (cilia and flagella associated protein 20): involved in, ISS; IEA
- GH1 (growth hormone 1): involved in, IDA (happens during lactation) PMID:21862090
- INSL5 (insulin like 5): involved in, IBA
- NR4A3 (nuclear receptor subfamily 4 group A member 3): involved in, IEA
